Organism: Schizosaccharomyces pombe
Source: PomBase single-locus phenotype annotations

Genes whose perturbation gives this phenotype (1):
- cdc20 (DNA polymerase epsilon catalytic subunit Cdc20): cdc20-M630F (amino_acid_mutation, Not assayed or wild type, gel electrophoresis) PMID:26436826

Phenotype: increased ribonucleotide incorporation on leading strand
A cellular process phenotype observed in the vegetative growth phase of the life cycle in which more ribonucleotides than normal are incorporated into the leading strand during mitotic DNA replication.
Identifier: FYPO:0005030
Synonyms: increased ribonucleotide residue incorporation on leading strand
Parent terms: is a increased ribonucleotide incorporation into DNA
